Organism: Pseudomonas aeruginosa PAO1
Source: Gene Ontology annotations
Aspect: biological process
Evidence codes: IMP mutant phenotype

Genes annotated directly (3):
- PA0320 (hypothetical protein): involved in, IMP PMID:26755627
- PA0327 (hypothetical protein): involved in, IMP PMID:26755627
- PA2657: involved in, IMP PMID:26755627; IMP PMID:33674436

Further genes annotated to more specific terms (3):
- exsD (hypothetical protein)
- PA1711 (hypothetical protein)
- PA4107 (hypothetical protein)

GO term: response to calcium ion
Any process that results in a change in state or activity of a cell or an organism (in terms of movement, secretion, enzyme production, gene expression, etc.) as a result of a calcium ion stimulus.
Identifier: GO:0051592
Synonyms: response to Ca2+ ion
Parent terms: is a response to metal ion
Child terms with annotated genes: cellular response to calcium ion (3)
